superficial stratum of r5BI
Mus musculus (genes given as human orthologs), Harmonizome dataset Allen Brain Atlas Adult Mouse Brain Tissue Gene Expression Profiles

Set type: tissue
Association: gene-tissue associations by differential expression of gene across tissues
Measurement: gene expression by in situ hybridization

High expression (1642):
TYSND1, PSAPL1, SHCBP1, KLHL32, ATF7IP2, MB, BBS5, CNOT6, RAMP2, TCHHL1, BPIFB1, WDR35, ZNF503, IFT22, KPNA7, SLC25A3, TKTL2, TMEM94, GTF2E1, GTSE1, DMAC2, BCAS3, AKAP3, PAOX, STK24,
TMEM190, PRKCI, SLC16A7, PIKFYVE, B3GALT4, AGAP3, TICAM1, CFAP107, SLC39A13, CPXM1, SELP, CDS1, RCAN2, CNN1, NUP153, CHCHD10, TRAF7, FBXO32, TAS2R46, PDZD7, SLC12A7, CNTN5, TAOK2, JAK2, MARK4,
GGCT, MANEA, TEX2, ALX4, ANKRD44, KANK4, GPHB5, TM7SF2, HSPG2, GSTM1, PPP2R5D, MOSPD3, LMOD2, SMURF1, LETM2, IFI44L, TNFAIP8, TNFAIP2, NCS1, QTGAL, RHOJ, SEMA4B, IL22RA1, EFCC1, OVCH2,
PSME3, TTC23L, KGD4, FGF1, H1-2, TTC9C, SMAP2, ANKRD11, TFPI, ARHGEF6, SRBD1, MSTO1, MYO3B, RUVBL2, THUMPD1, TMPRSS11A, COX6B1, MYSM1, RNF13, OOEP, CRYBG2, PGCKA1, FBXO17, TLX2, NBEAL2,
TMEFF1, DAZAP2, SCRT2, COA4, INHBC, SYTL2, GPR162, MBNL2, LIG1, PCTP, DHX34, AP1G1, TNFRSF14, YWHAQ, ELAPOR2, PHOX2A, KPLCE, PARM1, COL16A1, DENND2C, PPP1R14A, ACTR5, SPTSSA, VWA8, SORD,
SLC12A3, GALNT1, ESRRB, TWF2, SIGLEC8, CPAP, PPCS, PHLDA1, CCR1, TAF5L, ENPEP, SPOCK2, ATP5MC3, YJU2B, EID3, ZNF707, GKAP1, PHYKPL, APOB, ACSL4, TNFSF15, COXFA4, ZSCAN29, ECHS1, KLHL15,
ASB13, RCOR1, RGS7, SNX27, IQSEC1, CHAD, ETV6, BEND3, MBNL1, TTBK1, DDX27, GTF3C6, PPP1R13B, DNAJA3, COPE, EIF4EBP3, BCL2L1, CNIH1, POLR2A, CCDC184, TEX264, SLC38A1, COPS7B, TJP3, ZSCAN30,
ELOC, EVI2A, INHBB, AGO3, TMT1B, PRDM15, GALC, NPC1, LCORL, TRAK1, TRIM8, INTS4, IL17RC, EEFSEC, GGT6, FABP12, WNT3A, ADGB, NOC3L, TRPM6, CREB3, ITIH5, CD226, GADD45GIP1, ALPK2,
FASTKD2, EMC7, CYTL1, PIK3C2B, GSX2, ANKRD13D, CDC50B, C1orf198, CCDC81, NHLH1, DCK, SLC30A10, AURKAIP1, NDST2, NLRP6, BMP6, MED31, RYK, TGFBR3, HS6ST2, UQCRC1, NDUFV1, PDZK1IP1, RALGAPA2, ELAVL1,
TMEM143, MGARP, DMBT1, STX8, PSMB10, OR51E1, MICU1, TTLL7, DCAF8, NME4, ASPNAT, CYTH1, FA2H, SNN, GLTP, PSMC2, SLC17A2, DUSP23, TMC6, ETNK1, OCM, ATOX1, LTC4S, TMEM171, CLASP1,
IBTK, ABHD10, ATL3, KIAA0825, FTH1, NT5C3A, KCNMB2, TRIM31, PCBD2, ACSL3, IRF9, MOCS3, NDUFV2, GAS2L3, ODF4, CLPX, TMCO4, CLDN18, FSHB, CABP4, PRRX2, YBX2, S100A16, TBX15, MAP4K5,
PHB2, ACTL7B, PRKDC, TRIOBP, LRRC49, ZCWPW1, COL19A1, ATP5MJ, OMG, STON1, FAHD1, THRSP, KCNH8, PCDHAC1, HDDC3, QNG1, ZNF879, CIB3, AQP11, NDUFB8, HDHD2, OLIG1, ITFG2, LAT2, AGR2,
QKI, ENAH, ORC3, SLC38A10, SERINC3, OGFOD3, FBXL7, SMPD2, MPC1, PARP2, MTFR1L, HSD17B14, BICC1, MIER1, ADTRP, ADSS1, RAB3GAP1, ILRUN, CLUH, PPP4C, SCN7A, CMTM5, FKBP3, SLC51B, CCDC25,
LHFPL1, CD164L2, HCN3, CCNE2, RWDD2B, RAB39A, SMIM12, ZBTB21, MAPK8IP1, SLAMF1, UCP3, ARSA, SH3RF3, TMEM63A, UBA3, DAND5, SIRT2, PMM1, METTL21C, MTBP, TUBB3, PRSS56, MASP2, ATP5PB, TMC3,
PSMD14, STK11IP, PLLP, ALDH1A3, WNT1, ACSL6, CLCN6, PEX11G, RAB9A, DPPA4, ELL3, C19orf47, CPLANE1, LIN9, SDR42E1, IMPG1, RNF222, FFAR4, ADAMDEC1, CUL5, DDHD1, MOGAT1, SLC16A12, PLA2G4A, CD180,
PRKX, RPP40, WNT9A, ZNF358, COX14, FOXA2, NPBWR1, NDUFB2, MS4A7, OASL, ALKBH2, SOAT2, SCRN2, KLF2, ANGPTL2, DAAM2, SAMD10, DUS1L, KRT40, SEC16B, CPTP, BACH2, RUBCNL, SLC25A11, SMG8,
TFB1M, RSAD1, CEP95, PRODH2, LACC1, FANCD2OS, HMOX2, TNFSF4, NDUFS8, SLC25A42, MED21, LILRB3, PRSS42P, NFE2L1, SLC20A1, TUBA3E, PLEKHM3, CHM, MOK, CLDN22, NOL12, KLF7, C6orf136, DCBLD1, GAS2L1,
EPB41L5, ZSWIM7, GAS2, MMP3, CARHSP1, DYNC1LI2, VSTM4, DDX21, UGT1A6, TMEM125, TMEM14C, FOXF1, CLDN12, MRM1, GNAT2, RAB30, ZC2HC1B, ZNF622, MOGS, C22orf23, CDKAL1, APLP1, FGFBP3, PKMYT1, ATP5F1A,
PRMT3, SYCN, UNC5B, SUDS3, DNAAF6, RMND5A, MATCAP2, MSRB1, BMP8A, ZNF319, JUN, DCP1B, TAS2R41, ACTA2, SCPEP1, TMEM17, ATPAF2, DBNL, NUF2, VIPAS39, CCL25, JAM3, KIN, TNNI1, CD84,
ARHGAP30, CLRN3, CLDN17, TRAP1, RSPO1, STOML2, RPS12, TSFM, DDX39A, CAPN2, SIGMAR1, MSR1, PPIP5K2, GORASP2, COPS7A, ETHE1, AIF1L, CASP8AP2, RUNDC1, KLF11, FYTTD1, SLC6A9, SDF4, MCPH1, TMEM205,
GRAMD2B, CYSLTR2, AMZ1, EMP2, CDC5L, ZNF18, CPEB1, GANC, KCNA3, NHERF2, STK38L, MARCO, CC2D1B, PHB1, RBM4B, SEM1, CHAF1A, CYTH2, ALPK3, REL, HAUS2, ARID4B, ZNF827, ACYP2, PACS2,
TMEM218, COQ5, GFPT2, ARHGEF11, SLC16A4, CCNB2, PEX11A, ACAT1, MICALL2, CCT3, CMTM3, TARS2, UCK2, RPL7A, SMPX, ZYX, RAP1GAP, GPR157, PLEK2, SUGT1, TMEM209, P2RY13, IDNK, PTCD2, EVI2B,
GML, POGLUT2, AP1M2, SEZ6L2, RERG, PIK3AP1, DNAJB4, CFAP161, IARS2, TFAP2D, KMO, SLC3A2, SPESP1, LIAS, FRMD4B, FRG1, FASTKD3, ERICH3, ANAPC5, CORO6, UTP6, MS4A5, PARD6B, EGF, LRP11,
FBXL15, HMX1, PKNOX1, PDE3B, SUFU, NXPE3, USP48, GUCY2F, NDUFAF2, CATSPERB, RIMS1, QPRT, SHQ1, GPR84, IL17RB, UBL4A, SEC16A, HDLBP, SNURF, SYCE2, CYB561D2, RTRAF, CLPTM1, PLD1, FBXL21P,
EIF3J, DUS4L, CACNG1, POPDC2, TPPP3, ENPP5, HAO2, MOG, PPCDC, ZFP3, USP39, AIRE, FBXO44, N4BP3, FBXO41, C2orf42, BCAT2, FBXO40, PFN1, CDYL2, TMEM184C, TSTD2, PRDM5, RARS2, ATP5PF,
PRSS38, TMEM160, HMGXB3, PSMA5, ZMAT4, TBC1D4, VDR, NDUFA3, USP49, PSMA7, MANSC4, CENPQ, FAM228B, MYO6, SLC35F6, CPB1, ANLN, IMPG2, ADRB2, EPHB4, KRCC1, PTK6, NR2E3, BARD1, BDKRB2,
COL6A6, INPP5J, SNAP29, NDRG1, DFFA, VKORC1, PNOC, MAPKAPK5, RIC3, TONSL, ENTPD6, ADAMTSL5, DISP1, ZNF263, SKIC3, ZNF623, FLT3, C11orf86, DGKA, LRRN4, SUCLG1, KYAT3, TCEA3, MINDY1, FNDC8,
CIDEB, PLG, SCNN1G, OLFML1, CYP7A1, FLII, UBA7, ASPG, MAPRE1, HEMK2, RHOT1, VEZF1, CA2, TMEM207, PRG3, PIN4, C4orf36, LPXN, IRAK1, IL6R, NACC1, ZNF235, FGL2, NACA, PLEKHG3,
ECSIT, C2orf81, CERS3, RANBP1, C1orf52, ABHD11, TAF4, SHKBP1, FMNL3, MID1, RBM38, CBX8, GARNL3, PGAM1, RHOG, PACSIN2, ZFP91, TIMM22, RGS1, FBRS, CSF1, PNPLA7, USO1, PCDHA2, ARL5A,
CREB3L3, PGM2, IRGQ, DOK1, CA14, UPK1B, PRPSAP2, FIBP, BEX3, USP20, NPAS4, HMX3, CDA, TAFA5, TRMT10A, MAP1A, MAG, RPP21, LAIR1, COL9A1, WNT7B, RELB, KANSL2, APBB1, CERS2,
ARHGAP42, LIMA1, PRSS22, MBP, GPR68, TTC39B, RIOX1, TALDO1, EEF2, HES6, COQ10A, PDGFRB, TRIM16, WDR91, MUL1, DEUP1, SERPINB7, ENPP6, TMEM192, MYBL2, RASGRP3, MLXIP, IKBIP, ENDOD1, SLC25A22,
APC, SEPTIN4, BCL10, DENND4A, SMPDL3A, INTS12, CUEDC2, NEK4, IKZF5, BAZ2A, ZNF628, SLC25A10, NIPSNAP2, GUK1, PLET1, TRMT5, CCS, TCTA, SLC51A, LRRC27, CRYBA2, PYCR2, RPL13A, TGFB1I1, KCTD5,
FOXR1, HTR2B, DCTN3, GPX2, SNX11, ZFAND2A, CAPN9, AMPH, UGCG, INPP5F, PLSCR3, PIAS4, C1orf54, TTN, S100B, MYRF, NLRP5, RAB13, TEX12, TRNP1, GOT1, NDUFA5, ARL2, PITX1, TREX1,
MROH1, SGSM3, CBY1, PLIN4, VEPH1, RABL3, ADHFE1, MRPL36, PSME3IP1, BRAT1, ARHGAP24, UGT2B28, APMAP, LAMP5, NDE1, HMOX1, USP54, TAPBP, OPA3, ACBD6, P4HTM, TRPT1, ARR3, GMNC, RBM34,
RAB3IL1, TMEM26, DENND4B, SMC6, TYW3, SGCD, C8orf33, NUDT7, C16orf78, CSTPP1, RBBP5, UQCRHL, SPMIP9, RNF24, PSMB7, NSMAF, GOLT1A, IGDCC4, COL24A1, SMG7, NDUFB6, CHFR, CMSS1, RBFA, FAM227A,
STRIP1, PON3, TRIM24, ZNF688, PLAAT3, LGR5, SPNS3, WFIKKN1, TRAT1, RNF14, ZNF778, EHMT1, PCYT1B, SPO11, PSAT1, DGAT1, STEAP4, UBAC1, SCN10A, ZNF354A, CRBN, DDIT4L, AGPAT2, RAD54L, C5orf46,
SASS6, ALDH1A2, DACH2, GLIS1, HSD3B1, TMPRSS11D, MCM8, DCUN1D1, PHLDB2, FAM221A, SLC25A34, SYAP1, DNAAF2, TSTD1, TIMM50, NLRX1, GSTP1, TIPIN, PRPF18, FAM170B, ABHD4, MYC, MRE11, NDUFA7, DNAJC21,
ENTPD7, SLC23A1, FARS2, BCAN, WBP2NL, RPL27, NUDT22, CASKIN2, RND3, SAYSD1, RBBP8, ZNHIT6, COL11A2, SERPINB1, NUS1, RNF115, TAS2R38, APOO, SLC32A1, TNNT3, C4orf33, PRSS37, GREB1, UQCRC2, TRIB3,
ARL2BP, AKR1D1, EDDM3B, KBTBD11, BRCA2, AK3, CDC34, MRPS18B, KYAT1, CHRAC1, ASPDH, CTSK, TM4SF4, TMPRSS6, CTF1, CYB5D1, ATP8B2, PEX11B, FIBIN, AKT1S1, ISCA2, SPN, BID, PRPH2, CCDC110,
DNAJC24, FCHSD1, GSTA3, EIF5A, C10orf71, SIRT1, SART3, USP50, FAM209B, ZNF648, RNF10, ASPA, UBE2A, NIPSNAP3A, LIG3, LYRM4, GKN1, SCRT1, EIF4G3, RAP2C, SLC7A6, APAF1, PSMB5, SFT2D2, ACVR2A,
ABAT, SULT4A1, CNNM1, PELI3, HPF1, BYSL, MSH5, STAT1, WNT8B, VCPKMT, MRS2, REEP4, ZUP1, ANO4, ATP1A2, SAMD11, OGDHL, ZNF665, HERC6, TMEM52B, TMEM45A, PLEKHG4, SMG5, BDKRB1, TLN1,
WDR18, CAV1, TNFRSF11A, RXRB, ADAMTSL4, DACT2, SNX19, HCN2, TEX36, THOC3, LMBR1L, PIGF, RNASEH2A, ALKBH3, ART3, TMEM161B, PLPP5, H2AJ, TMEM185B, ZNF280C, ADAMTS14, EMCN, ZMPSTE24, FCF1, SLC5A2,
USP33, HOGA1, LILRB4, HCK, HGS, SEMA7A, FASTKD4, MAPK9, DAD1, SMPDL3B, SLC38A4, TCEANC, ZNF385A, PELI2, PIGP, EP400, MAGED1, ATP8A2, TMEM38B, NELFB, OSTN, XRRA1, RTN4RL1, CRIPTO, TMEM60,
SLC25A24, ZNRF1, CYP27A1, SOX10, DLL1, NLRC5, GLE1, FAM78A, ARF5, TRAF5, PALB2, THAP2, C12orf56, CDC73, METTL21A, ITIH1, EMILIN2, HPX, TAS1R3, MYF5, HAUS4, MROH7, TSSK3, PARVG, PTPRCAP,
EPS15, FABP5, TPRG1, CD302, IRF7, UBE2N, GJB5, ACSS1, GARIN5A, AGTR2, FCGR2B, SHH, DNAJC18, CFAP299, MAB21L2, SPINT4, PCDHGA11, MZT2A, CCDC8, BSND, FAM20C, MRGPRE, VPS52, CFAP97, ROMO1,
MCM3, HAPLN4, CTRL, RALGAPA1, MEX3A, RSU1, MAP7, HES7, BPHL, NXPH2, RPS27A, ALX1, GFAP, DLX5, OGFOD2, SURF6, PACRGL, SMTN, CCT5, SLC9B1, CIMAP1D, METTL5, TAF13, MINAR1, LIPH,
PGLYRP1, OR51I1, SECISBP2L, MYO1D, TRIM25, RNPS1, DPT, MAP2K6, RBKS, IL13RA1, ZP3, MMEL1, CFAP74, PIGB, VPS35L, RRAGB, SCN4A, PPL, BCAR1, EFNA4, PAK1IP1, TBX21, C19orf18, MOSPD1, IMPA2,
OR1M1, C1QTNF6, CEACAM1, LOC81691, OSBPL9, PLEKHM2, NHP2, ZDHHC20, FGD4, DERL3, STX12, C1S, VWA5A, DBP, EFR3B, PANX3, GCFC2, SGO2, CAD, SRXN1, GPRC6A, OR13C8, CELA1, NOD2, TUBD1,
SPRY1, HEATR6, PSME1, RNF170, ZNF3, MGAT4B, CARNS1, EPRS1, LY6G5C, FZD6, PABPC4, JUND, SIRT3, DSE, WDR72, IRX1, CCM2, SPRR1A, CNTFR, TLE6, SNF8, WIPF1, FAM162A, AZIN1, PLEKHH1,
CYB5R2, ADAMTSL3, MRPS31, KRT76, DNLZ, LRRC8A, SLC28A3, HS6ST1, STARD6, RBM47, OR1I1, FAM124B, HDAC3, HDC, ZNF48, STUB1, DDI2, PTPN22, AGXT, ADH7, BTLA, NANS, STK35, AUH, UPF1,
ME2, HPGDS, ARHGEF1, CRYGD, PTGDR2, LYPD3, GPR119, ASNSD1, HYAL1, TMED3, WSCD1, MOGAT2, KAT5, AKAP11, PCDHGA3, EVL, SLC22A13, CISD2, ROR2, DAAM1, UGT1A3, EPPK1, R3HCC1L, FKBP9, HABP4,
FAM162B, HLA-DQA1, BBS7, LIN52, HIGD1C, TRIM55, PIP4P1, RAP1GAP2, POU5F1, MGP, STOM, GPR37L1, MORN3, FAU, SLC1A7, PHOSPHO1, UBE2Q2, SCAPER, FRYL, MYO5A, USP36, SINHCAF, KATNA1, CCDC92, REPS1,
GAS6, PLBD1, STKLD1, CHD6, FASLG, MTF2, IL33, ZNF654, MORN1, GRAP2, SBK3, DRAM2, PPY, HHAT, LAMA1, SLC25A5, HELZ, ACSM4, P2RY10, HGD, ARHGEF10L, VILL, FAM216B, AIF1, ADIPOR2,
PLCL1, CRABP2, ZNF251, BIRC6, TMEM237, SLC20A2, PPM1K, OTX1, AHCYL2, RASSF2, TG, CCDC116, UBQLNL, NAT8, CEACAM20, RANBP10, PNKP, BLTP3A, PLCZ1, PSMB1, CRIP1, BNIPL, MRFAP1, PNKD, IGF2BP3,
NUP210L, C4orf51, PCYT2, CCDC125, SYN1, BRI3BP, PDE8A, DEF8, FOXD2, PSMD13, VEGFB, BEST2, KDM8, PADI2, MRGPRF, SHANK2, TRIQK, BOLA3, SLC25A32, CD109, CYFIP2, ISOC1, ATF3, ZPR1, CHTF18,
G6PC1, SELENBP1, IGF2R, CP, ERCC6L, ANK1, ANTXR2, PCDHB16, CPSF4, FBLIM1, TRAFD1, RASSF6, CXCL6, CKAP5, TUBGCP5, TFAM, SPATA22, ACRV1, C16orf86, RTL3, PDK3, FOLR2, FOXL1, STMN4, EARS2,
DNASE2, SFRP1, SUOX, ZNG1A, RTEL1, TNK1, PPOX, FNBP1, THAP1, ZNF593, IMP3, ZNRF4, ZFP69, ATP5MG, MRPL35, ELF4, VRTN, TPD52L2, TOX3, ANKRD33, TIE1, EZH1, MAN2A1, STX17, BCAR3,
LOC100505478, ZNF750, MBTD1, RNF144A, GP1BB, SLCO5A1, SERP1, KIRREL2, AIMP2, EFEMP2, H3C8, PSKH1, NPRL3, PPM1L, LAMB2, NCOA4, OR2T6, RBM44, WT1, KATNB1, HSPBP1, STAMBPL1, C11orf96, PHLPP1, H2AZ1,
LRP2BP, URI1, CMTM8, UNC119, LYPLA1, TNNI3, KCTD21, INTS9, STK36, DEGS2, LEP, CHPT1, MAVS, DISP2, ACSF3, ITLN1, CAND2, PATZ1, MKNK1, PIK3CA, POLG, HSD17B13, ZNF691, EEIG1, STAT4,
FBXO24, ATP6AP2, PLA2G7, CCDC134, ELP4, FASTKD1, JMY, G3BP1, ASPHD2, ACER2, FST, RGL3, ALDH18A1, NUDT4, IP6K2, PFKFB2, RLBP1, SLC4A1, APOA5, KLK6, TRDN, DNAJC9, LYSET, DLGAP5, THTPA,
ABHD14A, UBR4, NOX4, PLEKHS1, PLCD1, ATP5F1D, LRRC59, RIOK1, ISYNA1, KIAA0319, CER1, MPST, CDADC1, CCNH, LOC102723899, ALDH1A1, PLAC8, ANXA5, NR2C1, FBP1, FAM168B, SARDH, CUL3, NDUFB5, DNAJB13,
TMEM169, TMEM65, TOR4A, ALOX5, BCL2, TNNI3K, SLCO3A1, KIAA0513, GPC6, PMP22, SCN11A, DUOXA1, ZNF420, ATRX, TTC21B, PIK3C3, TAOK3, ADPRH, TBATA, DEPDC7, LRPPRC, CMPK1, FLNA, ZFP90, WDR31,
PGM3, PSMC1, BMAL1, IFNG, HSPE1, FAIM, CYP1B1, UBL5, CDV3, JADE1, GLRA4, RPL27A, RABEP2, ZNF423, KDM5D, EIF2B2, NDUFV3, WDR89, ELOVL5, SAA1, CTIF, NFAT5, ZNF112, SEC11C, CDC42EP5,
HSPA14, NDUFAF7, APOC4, RNF6, MAB21L1, EIF4ENIF1, MAP1LC3B, VAMP1, PPP1R26, ZNF142, DNPEP, PHGDH, P2RX4, SEPHS2, SH3BP4, DTD2, STAB1, KLHL26, CARMIL2, CCDC124, HOXD9, MTRR, PPARGC1A, SDR39U1, CKB,
MLANA, SUMO1, PRDM9, CTDSPL2, AMACR, IGF2BP1, HADH, E4F1, MPZL3, RSPH6A, HEPACAM, SH3BP5, MOB3B, SLC26A6, MED4, TRIM36, ZPBP, EFHD2, ARMCX3, ING3, GBP2, BTK, TOGARAM2, CYP2S1, DYNC1I1,
FGF19, HIGD1B, RIC8A, CHRNA7, CERK, EPS15L1, ALKBH5, ELAVL3, VWF, VARS1, TRIM39, PGGHG, MRPL43, GPN3, LIFR, ADM, SLFNL1
